Organism: Homo sapiens
Source: Harmonizome dataset TargetScan Predicted Conserved microRNA Targets
Set type: microRNA
Association: target gene-microRNA associations predicted using conserved miRNA seed sequences
Measurement: association by computational motif search

Genes (567):
RBM27, MACO1, PUM2, INO80D, LRP12, DUSP4, RTN4R, MTA3, PITPNB, PTGFRN, KIF26B, CHRDL1, GAD2, GPM6B, GPM6A, LDHA, CYRIA, PUM1, QRICH1, ZIC4, DCAF5, CNOT1, ANKRD27, RBM5, CCDC85A,
RB1, NWD2, TLX1, DHX38, USP24, GCLC, CXADR, HNRNPA1, YES1, MEX3D, MINAR1, CSRNP3, ACTR10, HACD3, KIF11, HDAC5, SFMBT2, ADAMTS10, AUTS2, GPNMB, FOXO3, SLC15A5, CCDC71L, ARHGAP32, ANKRD34A,
PABIR2, UBE2B, TNPO2, PRDM16, NOVA1, OAZ2, ATP8B1, ZFPM2, HIVEP1, RBX1, TMEM183A, DDX3X, NRIP3, GABARAPL2, HOXA5, TMEM35A, NCOA5, DYRK1A, PFN2, PCGF2, YWHAH, NCAM1, DIP2B, PHF3, ATP1B1,
EDN2, ARL1, DENR, ATP9A, IKZF4, FAM193A, BAZ1B, SGIP1, LRRTM3, ADD1, RSRC2, SPCS2, EPN2, DIPK2A, SIRPA, RYBP, VSNL1, MFSD6, MAPRE3, UBE2D2, KSR2, NCOA7, PSAP, EHHADH, JUND,
BAZ2B, SOCS7, RANBP2, RAP1A, BCL2L11, TRAPPC2, FBXL5, RRAS2, FAM168B, CNNM4, ARNT, CYP26B1, CCNL2, JAM2, ARFGEF3, RNF103, CALU, SRPK2, MGST2, SLC12A5, LCORL, TSC1, FAT3, CCDC50, CHST11,
PTPRK, GPHN, PFDN5, CCSER1, PRRC2B, JAK2, MON2, YPEL2, ADRB1, PER2, HECTD1, SNCA, BMPR2, DCLK1, GALNT7, ZC3H6, B4GALT2, NOTCH2, EVI5, RLIM, ANTXR2, RTL9, SCLT1, SLC16A1, THSD7A,
KRAS, TENM1, NECTIN1, UBE3A, TTBK2, EPS15, MYCL, PLP1, SYT11, NR3C1, UBR3, WTAP, ACSL3, RCHY1, BCL2L2, DNAJC27, BCL6, ARHGEF12, HNRNPD, ELL2, KMT2A, TMEM130, CELF1, TEAD3, KCTD5,
NOL11, TSTD3P, ATP6V1A, GAS1, GDA, CHIC1, TBC1D22B, HYCC1, IGF2BP2, HIPK2, INTS6, UBE2H, PDS5A, HOXB9, SRL, EGR2, BICRA, DACT1, AP2B1, TMED10, GSK3B, TXLNG, SLC8A1, IPO5, PALM2AKAP2,
LMTK2, YEATS2, NR4A1, C1orf21, KDM2A, MPDZ, CPSF6, CPSF7, KHDRBS2, TBL1X, MEF2D, ZNF652, LHX6, ATP6V1C1, HOXC13, CCNQ, MED14, PODXL, LRRTM4, MEGF9, ZNF704, ZNF706, DKK2, EDA, TRIM9,
IREB2, HELZ, STAT5B, CCNL1, RC3H1, PIK3C2B, JAG2, KLF15, HSP90AB1, MICAL3, PBX1, SEL1L, FOXF1, PSD3, SCN4B, ZFAND5, SYN2, LHX1, MAGED1, PCDH9, TSC22D2, SORT1, SRSF10, TAF4B, RHBDL3,
IPO7, COL1A1, TBX2, B4GALT6, SAMD4B, EFNB1, ANKRD40, PLXNA2, CDYL2, GUCY1B1, TAPT1, CD24, FRMD4A, DLG2, USP15, MEF2C, TSC22D3, MBTD1, SLTM, TMEM164, UCK2, NAB1, ADAM9, ERG28, HS3ST1,
KLC1, SMARCE1, RNF139, ESRRG, EREG, DOCK3, SRGAP2, TULP4, CCNT2, RNPS1, AGAP3, PPHLN1, YWHAB, FAM53C, SPOCK1, GDF11, ARX, GPBP1, FOXG1, ALDH1A2, ELMOD1, PPP3R1, DNAAF9, POU2F1, NFAT5,
R3HDM4, JUNB, ARNT2, FAM219A, ZMYM3, CYB5B, PDPN, RBM15, SLC6A6, ZBTB8A, SLC16A2, PMEPA1, PPP1R8, TBC1D10A, CDK5R1, CSNK1D, LCOR, HIVEP2, TOMM20, KCMF1, ROBO2, INHBB, SHISA9, EPHA5, NPR3,
PIP4K2B, DLGAP4, SYT1, EYA4, DNAJA2, BPNT2, MAML1, SMARCA5, HNRNPA3, OTP, RLF, NYAP2, SLC71A2, FERMT2, SSTR1, TANC2, CD99L2, IVNS1ABP, SIN3A, ATG2B, ITPK1, NREP, MOSPD1, KCNIP4, ACOT13,
NF1, TEAD1, RUNDC1, ADGRL2, FRAS1, CASK, SRSF1, PHC1, PCDHA13, FUT8, PCDHA9, PCDHAC1, PCDHAC2, PCDHA8, PCDHA5, PCDHA3, PCDHA10, PCDHA11, PCDHA2, PCDHA1, PCDHA4, PCDHA7, PCDHA12, PCDHA6, YTHDC1,
MAPRE1, SLC4A11, TMEM108, SLC7A11, SPIN1, CDH2, DNAJB14, AGFG1, RNF220, CTNNB1, NAMPT, SEPTIN3, NAV2, TENM4, SYNGR3, PPP2R2A, TAOK3, ERBB3, TSHZ3, MORF4L2, SBF1, TRA2B, NDRG4, AZIN1, PGM2L1,
CD2BP2, ARL5A, OSBPL6, LRIG1, EBF3, ZNF532, CYP19A1, REST, MTMR12, CHUK, MTUS2, EIF4H, PAM, SLC6A15, SLC5A3, CADPS2, ZRANB1, NTM, MAPK1IP1L, ZNF592, SAMD4A, NFE2L1, MAP7D3, TMEM132E, ETV1,
PPP1R16B, PPP3CB, SS18L1, OPCML, ELF2, DTX3L, NAA25, RALGPS1, CHD3, ARID4A, CLSTN3, NDFIP1, NXPE3, NPNT, FGF12, KPNA1, SCRN1, HDAC9, ENC1, ANK1, SORL1, RAP1GAP, RORA, SNTA1, RALBP1,
AAK1, RAB2A, SNX27, TOX, PAPOLA, EFNA2, CACNA1C, MEF2A, CLASP2, ERRFI1, EFNB2, NCOA1, PAPOLG, ZMYM2, ZFHX4, FAM204A, DDX3Y, NANOS1, IP6K1, ZCCHC8, ZSWIM6, ST8SIA4, LAPTM5, TENT4B, SETD7,
CPEB2, TARDBP, ARB2A, ZNF236, SLC30A7, RHBDD1, DLGAP2, CTNND2, SRSF2, THRAP3, DGKE, MIER1, SEC23IP, SETD1B, SLC12A4, PCDH17, GABBR2, TMEM135, USP47, ZBTB38, FOXK2, KPNA4, POLD3, KLF6, PACSIN1,
SMCHD1, FAM91A1, WIZ, ZNF385B, CLTC, TGFBR3, PCDH11Y, MAFG, LRRC8B, FOXP2, PDE7B, MGA, MED12L, SSR1, MARCKS, ZNF507, UBE2QL1, WDR82, SOBP, LPGAT1, PHF21A, KLHL3, RSBN1, ULK2, ANK3,
SHANK2, GATAD2B, ADAMTS5, ELAVL2, SCAI, HYCC2, ONECUT2, CREB1, SEMA6A, NUFIP2, SLITRK4, GFPT1, EBF1, ZFX, PHC3, VTI1A, VPS53, SLF2, CNOT6L, TSPAN14, DDHD1, SPRED1, MCTS1, CUX1, RAB6B,
LIN28A, DOK6, VAPA, RIMKLA, SPRY4, GNL3L, SPRY3, NFIB, SLC1A2, CLYBL, KLHL31, MXD4, C6orf89, METTL8, CDS2, DCX, RBM33

Gene list: hsa-miR-4801
Link: http://www.targetscan.org/cgi-bin/targetscan/vert_70/targetscan.cgi?mirg=hsa-miR-4801
